Organism: Homo sapiens
Source: Harmonizome dataset DISEASES Curated Gene-Disease Association Evidence Scores
Set type: disease
Association: gene-disease associations by integrating evidence from manual literature curation
Measurement: association by literature curation

Genes (23):
ABCD1, AIMP1, ARSA, ARSB, ASPA, EIF2B1, EIF2B2, EIF2B3, EIF2B4, EIF2B5, FA2H, GALC, GFAP, GJC2, HSPD1, HYCC1, LMNB1, NOTCH3, PLP1, POLR3A, POLR3B, PSAP, SUMF1

Gene set: leukodystrophy
A cerebral degeneration characterized by dysfunction of the white matter of the brain. (Human Disease Ontology, DOID_10579)
